cellular lipid catabolic process (GO:0044242)
Caenorhabditis elegans, WormEnrichr library GO Biological Process AutoRIF

Set type: genes linked to the term through PubMed papers that mention both

Genes (23):
- acs-4 (long-chain-fatty-acid--CoA ligase)
- atgl-1 (PNPLA domain-containing protein;Patatin-like phospholipase domain-containing protein atgl-1)
- daf-12 (Nuclear hormone receptor HR3;Nuclear hormone receptor family member daf-12)
- daf-16 (Forkhead box protein O)
- daf-2 (Insulin-like receptor subunit beta;Protein kinase domain-containing protein;receptor protein-tyrosine kinase)
- daf-7 (Dauer larva development regulatory growth factor daf-7)
- fasn-1 (Fatty acid synthase)
- fil-2 (Lipase)
- hlh-30 (Helix-loop-helix protein 30)
- hosl-1 (Hormone-sensitive lipase)
- lgg-1 (Protein lgg-1)
- lid-1 (AB hydrolase-1 domain-containing protein;Abhydrolase domain-containing protein lid-1)
- lipl-4 (Lipase lipl-4)
- lipl-5 (Lipase lipl-5)
- lipl-6 (Partial AB-hydrolase lipase domain-containing protein)
- mod-1 (Serotonin-gated chloride channel mod-1)
- mpk-1 (Mitogen-activated protein kinase mpk-1)
- mxl-3 (Protein mxl-3)
- nhr-49 (NR LBD domain-containing protein;Nuclear hormone receptor family member nhr-49)
- nhr-76 (Nuclear hormone receptor family member nhr-76)
- nhr-80 (Nuclear hormone receptor family member nhr-80)
- pha-4 (Defective pharyngeal development protein 4)
- sbp-1 (Processed sterol regulatory element binding protein sbp-1)
